# transcription-coupled nucleotide-excision repair

Organism: Arabidopsis thaliana
Source: Gene Ontology annotations
Aspect: biological process
Evidence codes: IBA biological aspect of ancestor; IEA electronic annotation

The nucleotide-excision repair process that carries out preferential repair of DNA lesions on the actively transcribed strand of the DNA duplex. In addition, the transcription-coupled nucleotide-excision repair pathway is required for the recognition and repair of a small subset of lesions that are not recognized by the global genome nucleotide excision repair pathway.

Genes annotated directly (2):
- AT1G19750 (Transducin/WD40 repeat-like superfamily protein): involved in, IEA; IBA
- ATCSA-1 (Transducin/WD40 repeat-like superfamily protein): involved in, IEA; IBA

Genes annotated directly: involved in, IBA (4):
CHR8, AT3G61800, NRPB9A, NRPB9B

Identifier: GO:0006283
Synonyms: TC-NER; transcription-coupled NER; transcription-coupled repair
Parent terms: is a nucleotide-excision repair
